Organism: Homo sapiens
Source: DISEASES (Jensen lab), experiments channel; confidence from 1 to 5
Further genes annotated only to more specific terms: 1575

Genes annotated directly: confidence 2, TIGA (63):
FGFRL1, FAM3C, SLC8A1, MINDY4, ASS1, PPP6R3, CKB, SEM1, TRMT61A, IDUA, CPED1, TMEM135, COLEC10, MEOX1, EXOSC2, BAG5, KDM5A, TMEM175, ESR1, DUSP3, GREM2, WNT16, MARK3, MPP3, SYNE1,
FMN2, CCDC170, RNMT, DGLUCY, DGKQ, SFRP4, TNFRSF11B, ECHDC1, RSPO3, COA8, RNF146, KLC1, AQP1, C11orf24, LDLRAD4, NINJ2, FUBP3, PRKCE, MBL2, GHRHR, SLC26A1, MIMS1, SRBD1, EN1, B4GALNT3,
SOX6, DCPH1, LRP5, SMG6, PRDM12, SOST, RPS6KA5, RNF212, CFAP97D1, CCDC77, STARD3NL, SPTBN1, GAK

Genes annotated directly: confidence 1, TIGA (69):
TMEM87B, FAM117A, MCRIP2, KAT7, ARFGAP2, DDX23, PRKAR1B, GRB10, STUB1, MSLN, FBXL16, CDK15, TAC4, IL33R, RPUSD1, DMP1, TMCO5A, FZD7, ATP9B, ATF7, AKAP11, TESMIN, RHBDL1, DDB2, RND1,
BMP4, ANTKMT, ADCY6, TPCN2, PACSIN3, SVIL, ZC3H8, CD300LG, NTN1, IRX5, METRN, CIMIP6, TENT5A, FBLN7, TNFSF11, GAL, CHTF18, CACNB3, WDR90, COBL, ZC3H6, WFIKKN1, RHOT2, CCDC78, PDGFA,
METTL26, IL18RAP, ATP5MC2, NR1H3, MRGPRD, RAB40C, CALCOCO1, GNG13, JMJD8, HAGHL, CIAO3, STX8, NFIB, NFATC1, MSLNL, IL18R1, CSTPP1, WDR24, MRGPRF

Term: bone disease
A connective tissue disease that affects the structure or development of bone or causes an impairment of normal bone function.
Identifier: DOID:0080001
Synonyms: bone diseases; DISORDER OF BONE; skeletal disease; skeletal disorder
Parent terms: is a musculoskeletal system disease; is a connective tissue disease
Child terms with annotated genes: spinal disease (331); bone remodeling disease (99); bone development disease (4); ischemic bone disease (17); bone structure disease (102); bone resorption disease (75); bone inflammation disease (1227); arthropathy (1227); Metabolic Bone Diseases (75); Bone Neoplasms (143); Infectious Bone Diseases (97); visceral leishmaniasis (3); orbital disease (97)
